# bisphenol A hypersensitive

Organism: Caenorhabditis elegans
Source: WormBase phenotype annotations

Animals respond to bisphenol A at a lower concentration or a shorter exposure time compared to control animals.

Genes whose perturbation gives this phenotype (1):
- col-121 (Nematode cuticle collagen N-terminal domain-containing protein): (allele) WBPaper00024920

Identifier: WBPhenotype:0000932
Parent terms: is a bisphenol A response variant; is a chemical hypersensitive
